Organism: Homo sapiens
Source: Rat Genome Database disease ontology annotations
Evidence codes: EXP inferred from experiment; IAGP association of genotype and phenotype

Genes annotated directly (1):
- ABCA12 (ATP binding cassette subfamily A member 12): EXP from CTD; IAGP from ClinVar; IAGP from OMIM; 11 more

Disease: autosomal recessive congenital ichthyosis 4A
An autosomal recessive congenital ichthyosis characterized by generalized ichthyosis and ectropion that has material basis in homozygous or compound heterozygous mutation in the ABCA12 gene on chromosome 2q35.
Identifier: DOID:0060712
Synonyms: ARCI4A; Ichthyosis congenita 2B; ichthyosis congenita IIB; ICR2B; lamellar ichthyosis 2; lamellar ichthyosis, type 2
Parent terms: is a autosomal recessive congenital ichthyosis
